otopalatodigital syndrome type 2
Caenorhabditis elegans, Alliance of Genome Resources disease annotations

An otopalatodigital syndrome spectrum disorder characterized by disabling skeletal anomalies and variable malformations in the hindbrain, heart, intestines, and kidneys that frequently lead to perinatal death in males and less severe phenotypes in females that has material basis in hemizygous or heterozygous mutation in exons 3, 4, or 5 in males or exons 28 or 29 in females of the FLNA gene on chromosome Xq28.

Identifier: DOID:0111784
Synonyms: Andre syndrome; Faciopalatoosseous syndrome; FPO; OPD2; OPD II Syndrome; OPD Syndrome 2
Parent terms: is a X-linked dominant disease; is a otopalatodigital syndrome spectrum disorder
Evidence codes: IEA electronic annotation

Associated genes (1):
- fln-1 (Calponin-homology (CH) domain-containing protein;FiLamiN (actin binding protein) homolog): implicated via orthology, IEA based on FLNA (Hsa)
